GO0000060 protein import into nucleus translocation
Rattus norvegicus, miEAA, miRWalk GO mature

microRNAs (6):
rno-miR-30c-5p rno-miR-30e-5p rno-miR-30a-5p rno-miR-30d-5p rno-miR-127-3p rno-miR-30b-5p
